Organism: Homo sapiens
Source: miEAA, miRPathDB GO Molecular function mature

microRNAs (37):
- hsa-miR-100-5p
- hsa-miR-1180-3p
- hsa-miR-1181
- hsa-miR-125a-5p
- hsa-miR-125b-5p
- hsa-miR-126-3p
- hsa-miR-133b
- hsa-miR-135a-5p
- hsa-miR-140-5p
- hsa-miR-143-3p
- hsa-miR-146a-5p
- hsa-miR-148a-3p
- hsa-miR-149-5p
- hsa-miR-155-5p
- hsa-miR-184
- hsa-miR-186-5p
- hsa-miR-193b-3p
- hsa-miR-199a-5p
- hsa-miR-203a-3p
- hsa-miR-206
- hsa-miR-21-5p
- hsa-miR-210-3p
- hsa-miR-218-5p
- hsa-miR-221-3p
- hsa-miR-223-3p
- hsa-miR-23a-3p
- hsa-miR-29a-3p
- hsa-miR-29b-3p
- hsa-miR-30a-5p
- hsa-miR-30c-5p
- hsa-miR-34a-5p
- hsa-miR-378a-3p
- hsa-miR-451a
- hsa-miR-484
- hsa-miR-491-5p
- hsa-miR-96-5p
- hsa-miR-99b-5p

microRNA set: identical protein binding
